Organism: Canis lupus familiaris
Source: Gene Ontology annotations
Aspect: biological process
Evidence codes: IBA biological aspect of ancestor; IEA electronic annotation

Genes annotated directly: involved in, IBA; IEA (5):
- ABCA1 (ATP binding cassette subfamily A member 1)
- ABCA7 (ATP binding cassette subfamily A member 7)
- APOA1 (apolipoprotein A1)
- APOA4 (apolipoprotein A4)
- APOA5 (apolipoprotein A5)

Genes annotated directly: involved in, IEA (4):
APOA2, APOC2, APOE, ELSPBP1

GO term: phospholipid efflux
The directed movement of a phospholipid out of a cell or organelle.
Identifier: GO:0033700
Synonyms: phospholipid export
Parent terms: is a phospholipid transport
